Organism: Homo sapiens
Source: Human Phenotype Ontology gene annotations

Genes with this phenotype in their diseases (2):
- CR2 (complement C3d receptor 2): immunodeficiency, common variable, 7 (OMIM:614699, 1/1)
- RNF113A (ring finger protein 113A): trichothiodystrophy 5, nonphotosensitive (OMIM:300953, 1/2)

Phenotype: Chronic decreased circulating IgG1 concentration
A lasting decrease of immunoglobulin G1 (IgG1) in the blood.
Identifier: HP:0041068
Synonyms: Chronic decreased IgG1 in blood
Parent terms: is a Decreased circulating IgG1 concentration
